MEX3C (Homo sapiens): relations recorded in MSigDB transcription factor motif sets

MEX3C has its expression controlled by LEF1; MAZ; PAX2; SMAD1.